microRNA set: HIF3A
Species: Homo sapiens
Database: miEAA, miRTarBase mature

microRNAs (16):
hsa-miR-6165, hsa-miR-485-5p, hsa-miR-6077, hsa-miR-1252-5p, hsa-miR-3125, hsa-miR-1-3p, hsa-miR-6880-5p, hsa-miR-6081, hsa-miR-4722-5p, hsa-miR-210-3p, hsa-miR-147a, hsa-miR-3916, hsa-miR-766-5p, hsa-miR-3185, hsa-miR-6859-5p, hsa-miR-4646-5p
